Organism: Mus musculus
Source: Rat Genome Database disease ontology annotations
Evidence codes: IMP mutant phenotype; ISO sequence orthology

Genes annotated directly (4):
- Psen2 (presenilin 2): IMP PMID:10518543
- Notch1 (notch 1): ISO from ClinVar PMID:25741868
- Gnas (GNAS complex locus): ISO from ClinVar PMID:25741868
- Elane (elastase, neutrophil expressed): ISO PMID:7587785

Disease: Pulmonary Hemorrhage
Identifier: DOID:9003202
Synonyms: Hemorrhagic Lung; Intra-Alveolar Hemorrhage
Parent terms: is a lung disease; is a Respiratory Signs and Symptoms; is a Hemorrhage
